Organism: Nakaseomyces glabratus CBS 138
Source: Gene Ontology annotations
Aspect: biological process
Evidence codes: IEA electronic annotation

Genes annotated directly (2):
- CAGL0L06754g: acts upstream of or within, IEA
- SUP35 (translation termination factor GTPase eRF3): acts upstream of or within, IEA

GO term: cytoplasmic translational termination
The process resulting in the release of a polypeptide chain from the ribosome in the cytoplasm, usually in response to a termination codon.
Identifier: GO:0002184
Parent terms: is a translational termination; part of cytoplasmic translation
